aberrant
Homo sapiens, Harmonizome dataset GeneRIF Biological Term Annotations

Set type: biological term
Association: gene-biological term associations from literature-supported statements describing functions of genes
Measurement: association by literature curation

Genes (1011):
ABCB1, ABCB6, ABCC3, ABCC8, ABCD1, ABL1, ACAN, ACAT1, ACVRL1, ADAM17, ADAM23, ADAMTS1, ADAR, ADIPOQ, ADORA2A, AGO1, AGO2, AGTR1, AICDA, AKAP4, AKT1, ALB, ALDH1A2, ALDH1A3, ALK,
ALOX15, AMH, ANKRD11, ANKS1B, ANO1, ANPEP, ANXA2, ANXA7, APBA2, APC, APLP2, APOA1, APOB, APOBEC2, APP, AQP1, AQP3, AQP5, AR, ARHGAP45, ARID1A, ASS1, ATM, ATP2A1, ATP2A3,
ATP8B1, ATR, ATRX, ATXN3, AURKB, BAG1, BAG3, BAG6, BASP1, BAX, BCL10, BCL2, BCL2A1, BCL2L10, BCL2L11, BCL2L14, BCL6, BCR, BDNF, BECN1, BHLHA15, BIN1, BIRC5, BMI1, BMP15,
BMP6, BMP7, BRAF, BRCA1, BRCA2, BRD4, BRMS1, BSG, BUB1, BUB1B, C1QBP, C3, CACNA1A, CACNA1S, CACNA2D3, CADM1, CADPS2, CAGE1, CALB1, CALM1, CARD16, CAV1, CAVIN3, CBS, CBX5,
CCDC88A, CCHCR1, CCL5, CCM2, CCN2, CCN4, CCNA2, CCNB1, CCND1, CCND3, CCNE1, CCR4, CD109, CD14, CD19, CD2, CD22, CD24, CD274, CD28, CD34, CD38, CD40, CD7, CD70,
CD72, CD79A, CDA, CDAN1, CDC20, CDC25A, CDC42, CDC6, CDC7, CDC73, CDCA8, CDH1, CDH13, CDH17, CDH2, CDH3, CDK1, CDK10, CDK2, CDK6, CDKN1A, CDKN1B, CDKN1C, CDKN2A, CDKN2B,
CDX2, CEBPA, CEBPZ, CEP55, CFTR, CHFR, CHGA, CHMP2B, CLDN7, CLN6, CMTM2, COL16A1, COL18A1, COL1A1, COL3A1, COL5A1, COL7A1, COPS5, CPT1A, CPT1C, CRABP2, CREB1, CREBBP, CRH, CRLF2,
CRY1, CRYAB, CS, CSF1R, CSF3R, CSMD1, CSRP1, CTAG1B, CTAG2, CTCF, CTDP1, CTHRC1, CTLA4, CTNNA1, CTNNA3, CTNNB1, CTNND1, CTSD, CTTN, CUBN, CUL2, CUX1, CX3CR1, CXCL1, CXCL12,
CXCL13, CXCL8, CXCR3, CXCR4, CYB5A, CYP17A1, CYP19A1, CYP1B1, CYP2B6, DAB2, DACT3, DAG1, DAO, DAOA, DAPK1, DCC, DCN, DDIT3, DDR1, DEPTOR, DHX9, DISC1, DKK1, DKK3, DLC1,
DLK1, DLL4, DMD, DMPK, DNMT1, DNMT3A, DNMT3B, DPAGT1, DPYSL2, DPYSL3, DPYSL4, DRD1, DRD5, DSC3, DTL, DYSF, E2F1, E2F3, ECRG4, ECT2, EDNRB, EFEMP1, EGFR, EGLN3, EGR1,
EHF, EIF2AK2, EIF3G, EIF4A3, EIF4E, EIF4G1, EMP1, EMP3, EMX2, ENPP2, EPAS1, EPB41L3, EPHA7, EPO, EPS8, ERBB2, ERBB3, ERBB4, ERCC1, ERCC2, EREG, ERG, ERVW-1, ESPL1, ESR1,
ETS1, EYA4, EZH2, EZR, F2R, F7, FADS2, FAM110C, FAS, FASLG, FAT1, FBLN1, FBXO4, FCER2, FCGR2B, FEN1, FER, FEZF1, FGF9, FGFR1, FGFR2, FGFR3, FGG, FHIT, FLG,
FLNA, FLT1, FLT3, FLVCR1, FMR1, FOS, FOXE1, FOXL2, FOXM1, FOXO1, FOXO3, FOXP1, FPGS, FPR1, FRAT1, FRS2, FRZB, FUS, FUT1, FXN, FZD3, FZD9, GAB1, GABRA1, GADD45B,
GADD45G, GALNT11, GALNT4, GALNT6, GAST, GATA1, GATA2, GATA3, GHR, GJA1, GJB2, GLI1, GLIS1, GLO1, GLYCAM1, GNAO1, GNMT, GNRHR, GP1BA, GPC3, GPER1, GPR84, GPX1, GREM1, GRIA3,
GRIN2B, GSAP, GSTP1, GSTT1, GUCY2D, H19, H3-3A, H3-4, HACE1, HAMP, HAS1, HAX1, HBA1, HBB, HCK, HDAC1, HDAC2, HDAC3, HDAC4, HEY1, HGF, HGFAC, HHIP, HIC1, HIF1A,
HIPK2, HK1, HLA-A, HLA-G, HMGA1, HMGA2, HMGB1, HMGCL, HNF1A, HNF4A, HNRNPH1, HNRNPH2, HOTAIR, HOXA10, HOXA4, HOXA5, HOXA@, HPRT1, HPSE, HRAS, HRC, HRK, HSP90AA1, HSPA2, HSPA5,
HSPB1, HSPB8, HTR1A, HTT, ICOS, ICOSLG, IDH1, IDH2, IFNB1, IFNG, IGF1, IGF1R, IGF2, IGF2BP1, IGFBP1, IGFBP6, IGFBP7, IGFBPL1, IGHA1, IHH, IKZF1, IL10, IL10RA, IL10RB, IL12RB2,
IL18, IL1B, IL1RN, IL21, IL27RA, IL2RA, IL3RA, IL4, IL6, IL6R, IL6ST, ILK, IMMTP1, ING5, IRF3, ISG15, ITGA1, ITGA4, ITGA6, ITGAL, ITGAV, ITGB1, ITGB3, ITIH5, ITLN1,
JAG1, JAK2, JAK3, JUN, JUP, KAT5, KAT6A, KCND2, KCNH1, KCNQ1OT1, KDM2B, KDM4B, KEAP1, KIF11, KIF17, KIF21A, KIF23, KIF2A, KIF2C, KIF3A, KIF5B, KISS1, KIT, KLF9, KLK10,
KLK3, KLK7, KLRC1, KLRD1, KMT2A, KMT5A, KRAS, KRIT1, KRT13, KRT18, KRT4, KRT7, KRT8, L1CAM, L1RE1, LAMA2, LAMC2, LAMP3, LAMTOR5, LARGE1, LATS1, LDHB, LEF1, LEO1, LEP,
LGALS3, LGR5, LHCGR, LIG4, LLGL1, LLGL2, LMNA, LPAR5, LPIN2, LRAT, LRP2BP, LRP5, LTK, LYN, MACROD1, MAD2L1, MAGEA1, MAGEA3, MAOA, MAP1LC3B, MAP2K1, MAP2K3, MAP2K4, MAP2K6, MAP2K7,
MAPK1, MAPK14, MAPK3, MAPK7, MAPK8, MAPK9, MAPKAP1, MAPT, MARK2, MBD2, MBD3, MC1R, MC2R, MCL1, MCM7, MDM2, MECOM, MECP2, MED12, MEDAG, MEIS1, MEN1, MGAT5, MGMT, MHS2,
MIIP, MIR1-1, MIR122, MIR125B1, MIR128-1, MIR129-2, MIR133A1, MIR133B, MIR137, MIR141, MIR143, MIR145, MIR146A, MIR148B, MIR149, MIR150, MIR186, MIR195, MIR196B, MIR204, MIR206, MIR21, MIR218-1, MIR223, MIR29B1,
MIR34A, MIR34B, MIR34C, MIR3651, MIR376A1, MIR376C, MIR383, MIR494, MIR497, MKI67, MLANA, MLH1, MME, MMP2, MMP7, MPO, MPZ, MS4A1, MSH2, MSH3, MSI1, MST1R, MT-ATP6, MT-ATP8, MT1G,
MTA1, MTA3, MTDH, MTHFR, MTM1, MTMR1, MTOR, MTRR, MUC1, MUC13, MUC2, MUC4, MUC5AC, MUC6, MUTYH, MYBL2, MYC, MYD88, MYO5B, MYO7A, MYOC, NCAM1, NCOA2, NCOR1, NCOR2,
NDC80, NDRG2, NDRG3, NEIL1, NEK2, NEWENTRY, NF1, NF2, NFE2, NFE2L2, NFKB1, NFKB2, NGFR, NHEJ1, NNAT, NOB1, NODAL, NOG, NOTCH1, NOTCH3, NOTCH4, NPM1, NPTX2, NQO1, NR4A2,
NR4A3, NR5A1, NRG1, NRP1, NTRK1, NUMB, NUP98, OCRL, OLR1, OPRM1, OSMR, PADI2, PAH, PAK1, PAK5, PARP1, PAX3, PAX5, PBX1, PCDH10, PCDH17, PDCD1, PDCD4, PDCD6IP, PDS5B,
PEBP1, PELO, PEX16, PGF, PGR, PHEX, PHF6, PHOX2B, PIGR, PIK3CA, PIK3CB, PIK3CG, PIK3R1, PIM1, PIM3, PIN1, PINK1, PITX1, PITX2, PKM, PLA2G10, PLAGL2, PLCD1, PLCZ1, PLK1,
PLK4, PML, PNPLA3, POLB, POU5F1, PPM1A, PPP1R12A, PPP1R13B, PPP2CA, PPP2R1A, PPP2R1B, PPP3CA, PPP4R1, PRDM16, PRDM2, PRDM5, PRDX6, PREX2, PRF1, PRKAA1, PRKAR2B, PRKCG, PRMT5, PRPF3, PRPF31,
PRSS21, PSD, PSEN1, PSTPIP2, PTCH1, PTEN, PTENP1, PTGES, PTGS2, PTP4A3, PTPA, PTPN1, PTPN11, PTPN2, PTPN22, PTPN6, PTPRC, PTPRD, PTTG1, PYCARD, QKI, RAC1, RACK1, RAD51, RAD9A,
RAF1, RARA, RARB, RARRES1, RASA1, RASD1, RASGRF1, RASGRF2, RASGRP1, RASSF1, RASSF2, RASSF5, RB1, RBBP8, RBL2, RCVRN, RECK, RECQL, RECQL5, REL, REST, RET, RHCE, RHD, RHOBTB2,
RHOH, RIPK2, RLN2, ROCK1, ROS1, RPRM, RPS6KA3, RPS6KB1, RPS6KB2, RTTN, RUNX1, RUNX1T1, RUNX3, RXRA, RYR1, RYR2, S100A7, S100P, S1PR1, SALL3, SALL4, SCGB3A1, SCN1B, SCN5A, SCRIB,
SDC1, SELE, SEPTIN9, SERPINA1, SERPINB3, SERPINB4, SERPINB5, SERPINF1, SF3B1, SFN, SFPQ, SFRP1, SFRP2, SFRP4, SFRP5, SGK1, SH2B3, SH3GL3, SH3TC2, SHH, SHOC2, SIGLEC6, SIRT3, SLC12A1, SLC16A10,
SLC16A2, SLC16A4, SLC19A1, SLC19A3, SLC1A1, SLC2A1, SLC2A11, SLC2A3, SLC2A4, SLC2A8, SLC40A1, SLC5A8, SLC6A3, SLC6A6, SLC7A5, SLIT2, SMAD2, SMAD4, SMARCA2, SMARCA4, SMARCAL1, SMARCB1, SMC5, SMC6, SMN1,
SMO, SMPD2, SMURF2, SNAI1, SNAI2, SNCA, SNCG, SOCS1, SOCS3, SOD1, SOX17, SOX2, SOX4, SOX9, SP1, SPARC, SPATA13, SPHK1, SPI1, SPIB, SPINK5, SPP1, SPRR3, SQSTM1, SRC,
SRD5A2, SRP19, SRPX, SRR, SRSF2, SS18, SSB, SSH1, SSH2, SSH3, SST, SSX2, STAT1, STAT3, STAT4, STAT5A, STAT5B, STAT6, STK11, STK31, STRADA, SYCP3, SYK, TAC1, TACSTD2,
TAL1, TARDBP, TCF3, TCIRG1, TECTA, TERT, TET1, TET2, TFDP1, TFPI2, TG, TGFB1, TGFB3, TGFBR1, TGFBR2, TGIF1, TGM1, TGM2, TGM3, THBS1, THRA, THRB, TIMP1, TIMP3, TKTL1,
TLR1, TLR2, TLR3, TLR4, TLX1, TLX3, TMEFF2, TMEM106B, TNF, TNFAIP3, TNFRSF10C, TNFRSF10D, TNFRSF13C, TNFRSF19, TNFRSF1A, TNFRSF8, TNFSF11, TNFSF13B, TNIP1, TOP1, TOPBP1, TP53, TP53BP2, TP63, TP73,
TPM2, TPX2, TRA2B, TRAF3, TRAPPC2, TRARG1, TREX1, TRIB3, TRIM24, TRPM4, TRPV4, TSHR, TSPYL5, TUBB3, TUBG1, TWIST1, TWIST2, TXNDC8, TYK2, TYMP, TYMS, TYR, UBE2B, UCHL1, UMPS,
UNC5C, UPF1, UPF2, USF2, USP22, VAPB, VASH1, VCAN, VDR, VEGFA, VHL, VIM, VWF, WAS, WIF1, WNT1, WNT16, WNT2, WNT5A, WT1, WWC1, WWOX, XAF1, XPC, XPO1,
YAP1, YBX1, YWHAG, ZAP70, ZAR1, ZFHX3, ZFP57, ZIC1, ZIC3, ZNF268, ZNF365
